RIPPLY2
Homo sapiens, Enrichr library BioPlex 2017

Set type: proteins that physically interact with the named protein or belong to its complex
Resource: http://bioplex.hms.harvard.edu/

Genes (10):
- EXOG (exo/endonuclease G)
- FERMT2 (FERM domain containing kindlin 2)
- RBM23 (RNA binding motif protein 23)
- TLE1 (TLE family member 1, transcriptional corepressor)
- TLE2 (TLE family member 2, transcriptional corepressor)
- TLE3 (TLE family member 3, transcriptional corepressor)
- TLE4 (TLE family member 4, transcriptional corepressor)
- TLE5 (TLE family member 5, transcriptional modulator)
- TRIP6 (thyroid hormone receptor interactor 6)
- USP4 (ubiquitin specific peptidase 4)
